Organism: Macaca mulatta
Source: Gene Ontology annotations
Aspect: biological process
Evidence codes: IEA electronic annotation

Genes annotated directly: involved in, IEA (6):
- ATP1B1 (ATPase Na+/K+ transporting subunit beta 1)
- GSN (gelsolin)
- KCNJ2 (potassium inwardly rectifying channel subfamily J member 2)
- P2RX4 (purinergic receptor P2X 4)
- PIK3CA (phosphatidylinositol-4,5-bisphosphate 3-kinase catalytic subunit alpha)
- RGS2 (regulator of G protein signaling 2)

GO term: relaxation of cardiac muscle
The process in which the extent of cardiac muscle contraction is reduced.
Identifier: GO:0055119
Parent terms: is a relaxation of muscle
